Relations of Homo sapiens TEX15 in MSigDB transcription factor motif sets, through Pathway Commons

TEX15 has its expression controlled by ZHX2.